# small geniculate ganglion

Organism: Mus musculus
Source: Mouse Genome Informatics, Mammalian Phenotype annotations of single-gene genotypes

reduced size of the geniculate ganglion or decreased size of sensory neuron cell bodies associated with the facial nerve

Genes whose perturbation gives this phenotype (9):
- Bdnf (brain derived neurotrophic factor): Bdnf<tm1Jae>/Bdnf<tm1Jae> PMID:12620975; Bdnf<tm1Lfr>/Bdnf<tm1Lfr> PMID:8137432; Bdnf<tm1Par>/Bdnf<tm1Par> PMID:9364058
- Chrd (chordin): Chrd<tm1Emdr>/Chrd<tm1Emdr> PMID:12810603
- Hoxa1 (homeobox A1): Hoxa1<tm1Mrc>/Hoxa1<tm1Mrc> PMID:1346922
- Hoxb2 (homeobox B2): Hoxb2<tm1Mrc>/Hoxb2<tm1Mrc> PMID:9012503
- Ntf3 (neurotrophin 3): Ntf3<tm1Lfr>/Ntf3<tm1Lfr> PMID:8208292; Ntf3<tm1Par>/Ntf3<tm1Par> PMID:9364058; Ntf3<tm1Par>/Ntf3<tm1Par> PMID:9405689
- Ntf5 (neurotrophin 5): Ntf5<tm1Jae>/Ntf5<tm1Jae> PMID:7746325
- Ntrk2 (neurotrophic tyrosine kinase, receptor, type 2): Ntrk2<tm1Lfp>/Ntrk2<tm1Lfp> PMID:12654337; Ntrk2<tm1Bbd>/Ntrk2<tm1Bbd> PMID:12654337
- Phox2a (paired-like homeobox 2a): Phox2a<tm1.1Sgu>/Phox2a<tm1.1Sgu> PMID:10882479; Phox2a<tm1Jbr>/Phox2a<tm1Jbr> PMID:9115735
- Pou4f1 (POU domain, class 4, transcription factor 1): Pou4f1<tm1Nat>/Pou4f1<tm1Nat> PMID:11493560

Identifier: MP:0001083
Synonyms: decreased geniculate ganglion size; small cranial ganglion VII; small geniculate ganglion of facial (VII) nerve
Parent terms: is a abnormal geniculate ganglion morphology
